# regulation of transcription elongation by RNA polymerase II

Organism: Sus scrofa
Source: Gene Ontology annotations
Aspect: biological process
Evidence codes: IEA electronic annotation

Any process that modulates the frequency, rate or extent of transcription elongation, the extension of an RNA molecule after transcription initiation and promoter clearance by the addition of ribonucleotides, catalyzed by RNA polymerase II.

Genes annotated directly: involved in, IEA (19):
INTS14, INTS11, INTS7, INTS12, INTS5, EAF1, PPP2CA, EAF2, INTS3, INTS6, INTS8, INTS10, INTS13, PPP2R1A, ZMYND11, INTS1, INTS9, WDR43, INTS15

Further genes annotated to more specific terms (28):
- A0A5G2QB68
- BRD4 (bromodomain containing 4)
- BTBD18 (BTB domain containing 18)
- CCNK (cyclin K)
- CCNT1 (cyclin T1)
- CDC73 (cell division cycle 73)
- CDK12 (cyclin dependent kinase 12)
- CDK13 (cyclin dependent kinase 13)
- CTNNB1 (catenin beta 1)
- ELL (elongation factor for RNA polymerase II)
- ELL2 (elongation factor for RNA polymerase II 2)
- ELL3 (elongation factor for RNA polymerase II 3)
- GTF2F1 (general transcription factor IIF subunit 1)
- HEXIM1 (HEXIM P-TEFb complex subunit 1)
- LDB1 (LIM domain binding 1)
- LOC102165761 (heterogeneous nuclear ribonucleoprotein U)
- NELFB (negative elongation factor complex member B)
- NELFCD (negative elongation factor complex member C/D)
- NELFE (negative elongation factor complex member E)
- PARP1 (poly(ADP-ribose) polymerase 1)
- PPP1R10 (protein phosphatase 1 regulatory subunit 10)
- PWWP2B (PWWP domain containing 2B)
- RECQL5 (RecQ like helicase 5)
- RNF8 (ring finger protein 8)
- SUPT5H (SPT5 homolog, DSIF elongation factor subunit)
- TOX4 (TOX high mobility group box family member 4)
- WDR82 (WD repeat domain 82)
- ZMYND8 (zinc finger MYND-type containing 8)

Identifier: GO:0034243
Synonyms: regulation of RNA elongation from RNA polymerase II promoter; regulation of transcription elongation from RNA polymerase II promoter
Parent terms: is a regulation of DNA-templated transcription elongation
Regulates: regulates transcription elongation by RNA polymerase II
Child terms with annotated genes: positive regulation of transcription elongation by RNA polymerase II (20); negative regulation of transcription elongation by RNA polymerase II (9)
